Organism: Homo sapiens
Source: Probes & Drugs

Targets (5):
- CDC7 (cell division cycle 7): biochemical pActivity 6.39
- CDK8 (cyclin dependent kinase 8): inhibitor
- DBF4 (DBF4-CDC7 kinase regulatory subunit): biochemical pActivity 6.39
- MAP3K19 (mitogen-activated protein kinase kinase kinase 19): inhibitor
- TAOK3 (TAO kinase 3): inhibitor

Compound: compound 1 [PMID: 24793884]
